# GO0035240 dopamine binding

Organism: Mus musculus
Source: miEAA, miRWalk GO mature

microRNAs (6):
mmu-let-7d-5p, mmu-miR-124-3p, mmu-miR-19b-3p, mmu-miR-24-3p, mmu-miR-301b-3p, mmu-miR-324-3p
